Organism: Danio rerio
Source: FishEnrichr library GO Molecular Function 2018
Set type: genes annotated to a Gene Ontology molecular function

Genes (148):
arf1 arf2a arf2b arf3a arf3b arf4a arf4b arf6a arl1 arl11 arl14 arl3b arl4aa arl4ab arl4ca arl4cb arl4d arl5a arl5c arl6 arl8 bms1 cdc42 cdc42l cdc42l2
gch1 gch2 gem gnl3 irge3 irge4 irgf1 irgf3 LOC100148237 LOC100148249 LOC100149190 LOC100149227 LOC100334176 LOC100537765 LOC101882698 LOC108179126 LOC108179182 LOC571092 LOC571124 LOC571582 LOC799889 lsg1 rac1a rac1b rac1l
rac2 rac3a rac3b ran rem1 rem2 rhoaa rhoab rhoac rhobtb1 rhobtb2a rhobtb2b rhoca rhocb rhof rhoga rhogb rhogc rhogd rhoh rhoj rhoq rhot1a rhot1b rhot2
rhoua rhoub rhov rnd1a rnd1b rnd2 rnd3a rnd3b rrad sec14l8 si:ch1073-165f9 si:ch211-113e8 si:ch211-114n24 si:ch211-133l11 si:ch211-139n6 si:ch211-214j24 si:ch211-254c8 si:ch211-280c16 si:ch73-199e17 si:ch73-308m11 si:dkey-110g7 si:dkey-120c6 si:dkey-125e8 si:dkey-175d9 si:dkey-185m8
si:dkey-1c7 si:dkey-23k10 si:dkey-263f15 si:dkey-30g5 si:dkey-6b12 si:dkey-73p2 si:dkey-88j15 si:dkeyp-67a8 si:dkeyp-69e1 trim23 tsr1 tuba1a tuba1b tuba1c tuba2 tuba4l tuba5 tuba7l tuba8l2 tuba8l3 tuba8l4 tubb1 tubb2 tubb4ba tubb4bb
tubb4bl tubb5 tubb6 tubd1 tube1 tubg1 zgc:110286 zgc:113442 zgc:113625 zgc:136870 zgc:152658 zgc:152753 zgc:153642 zgc:158417 zgc:165583 zgc:171452 zgc:172090 zgc:172091 zgc:172131 zgc:194443 zgc:195075 zgc:65894 zgc:77650

Gene set: GTP binding (GO:0005525)
